# NTRK3 (neurotrophic receptor tyrosine kinase 3)

Organism: Homo sapiens
Source: KEA3, STRING.bind library
Content: physical partners from STRING

Interacting proteins (61):
- A1BG-AS1 (A1BG antisense RNA 1)
- ABL1 (ABL proto-oncogene 1, non-receptor tyrosine kinase)
- ARAF (A-Raf proto-oncogene, serine/threonine kinase)
- BDNF (brain derived neurotrophic factor)
- BEX3 (brain expressed X-linked 3)
- BIRC6 (baculoviral IAP repeat containing 6)
- CASK (calcium/calmodulin dependent serine protein kinase)
- CDK5 (cyclin dependent kinase 5)
- CDKL2 (cyclin dependent kinase like 2)
- CRK (CRK proto-oncogene, adaptor protein)
- CRKL (CRK like proto-oncogene, adaptor protein)
- DLG5 (discs large MAGUK scaffold protein 5)
- DOK5 (docking protein 5)
- DOK6 (docking protein 6)
- FRS2 (fibroblast growth factor receptor substrate 2)
- FRS3 (fibroblast growth factor receptor substrate 3)
- GRAP (GRB2 related adaptor protein)
- GRAP2 (GRB2 related adaptor protein 2)
- GRAPL (GRB2 related adaptor protein like)
- GRB2 (growth factor receptor bound protein 2)
- GRID2IP (Grid2 interacting protein)
- IGDCC3 (immunoglobulin superfamily DCC subclass member 3)
- IRS1 (insulin receptor substrate 1)
- IRS2 (insulin receptor substrate 2)
- JAK2 (Janus kinase 2)
- LNX1 (ligand of numb-protein X 1)
- MAGI3 (membrane associated guanylate kinase, WW and PDZ domain containing 3)
- MATK (megakaryocyte-associated tyrosine kinase)
- NELFB (negative elongation factor complex member B)
- NGF (nerve growth factor)
- NTF3 (neurotrophin 3)
- NTF4 (neurotrophin 4)
- PATJ (PATJ crumbs cell polarity complex component)
- PDZD2 (PDZ domain containing 2)
- PIK3CA (phosphatidylinositol-4,5-bisphosphate 3-kinase catalytic subunit alpha)
- PIK3R1 (phosphoinositide-3-kinase regulatory subunit 1)
- PLCG1 (phospholipase C gamma 1)
- PLCG2 (phospholipase C gamma 2)
- PTPRA (protein tyrosine phosphatase receptor type A)
- PTPRD (protein tyrosine phosphatase receptor type D)
- PTPRE (protein tyrosine phosphatase receptor type E)
- PTPRF (protein tyrosine phosphatase receptor type F)
- PTPRS (protein tyrosine phosphatase receptor type S)
- RAF1 (Raf-1 proto-oncogene, serine/threonine kinase)
- RIT1 (Ras like without CAAX 1)
- RIT2 (Ras like without CAAX 2)
- SDK2 (sidekick cell adhesion molecule 2)
- SGK3 (serum/glucocorticoid regulated kinase family member 3)
- SHC1 (SHC adaptor protein 1)
- SHC2 (SHC adaptor protein 2)
- SHC3 (SHC adaptor protein 3)
- SHC4 (SHC adaptor protein 4)
- SOS1 (SOS Ras/Rac guanine nucleotide exchange factor 1)
- SRC (SRC proto-oncogene, non-receptor tyrosine kinase)
- WNT2 (Wnt family member 2)
- WNT2B (Wnt family member 2B)
- WNT3 (Wnt family member 3)
- WNT3A (Wnt family member 3A)
- WNT4 (Wnt family member 4)
- WNT5A (Wnt family member 5A)
- WNT5B (Wnt family member 5B)
